LSM2 (Homo sapiens): relations recorded in curated interaction databases

LSM2 interacts with ACTB (BioGRID) [PMID 35831314]; AQR (BioGRID) [PMID 29395067]; ARHGAP17 (BioGRID) [PMID 29395067]; ARHGAP18 (BioGRID) [PMID 35271311]; ATXN2 (IntAct) [PMID 26184334]; BANP (IntAct/BioGRID) [PMID 25416956]; BCCIP (BioGRID) [PMID 35831314]; BIRC6 (BioGRID) [PMID 29395067]; BUD31 (BioGRID) [PMID 26344197]; C1QBP (IntAct) [PMID 26184334]; CAPZB (BioGRID) [PMID 35271311]; CBX8 (IntAct/BioGRID) [PMID 32296183]; CD2BP2 (BioGRID) [PMID 29395067]; CDC37 (BioGRID) [PMID 35831314]; CDC40 (BioGRID) [PMID 29395067]; CDC5L (BioGRID) [PMID 29395067]; CIT (BioGRID) [PMID 31586073]; CLNS1A (IntAct/BioGRID) [PMID 22365833, 25416956, 29395067, 32296183, 35271311]; CLTA (BioGRID) [PMID 35271311]; CLTB (BioGRID) [PMID 35271311]; COIL (BioGRID) [PMID 29395067]; CORO1B (BioGRID) [PMID 26344197]; CPSF6 (BioGRID) [PMID 35271311]; CRB1 (IntAct) [PMID 26184334]; CRMP1 (IntAct/BioGRID/HPRD) [PMID 16169070].
LSM2 interacts with CRNKL1 (BioGRID) [PMID 29395067]; CTNNBL1 (BioGRID) [PMID 29395067]; CWC27 (BioGRID) [PMID 26344197]; DCP1B (IntAct) [PMID 26184334]; DCPS (BioGRID) [PMID 29478914]; DDB1 (BioGRID) [PMID 26344197]; DDX20 (BioGRID) [PMID 10601333, 29395067]; DDX21 (BioGRID) [PMID 35271311]; DDX23 (BioGRID) [PMID 29395067]; DDX5 (IntAct) [PMID 26184334]; DDX6 (IntAct) [PMID 26184334]; DHX16 (BioGRID) [PMID 22939629]; DHX38 (BioGRID) [PMID 22939629]; DHX9 (IntAct) [PMID 26184334]; DKC1 (BioGRID) [PMID 22939629]; DNAAF11 (IntAct/BioGRID) [PMID 32296183]; DNAJA1 (BIND/IntAct/BioGRID/HPRD) [PMID 14667819, 15231747]; EDC3 (IntAct/BioGRID) [PMID 26184334, 29395067]; EDC4 (IntAct/BioGRID) [PMID 26184334, 29395067]; EFTUD2 (BioGRID) [PMID 28515276, 29395067]; EIF4ENIF1 (IntAct) [PMID 26184334]; EMD (BioGRID) [PMID 17620012]; ERG28 (IntAct/BioGRID/HPRD) [PMID 16169070]; ESR2 (BioGRID) [PMID 29509190]; EXOSC10 (BIND/IntAct/BioGRID/HPRD) [PMID 15231747].
LSM2 interacts with FXR2 (IntAct) [PMID 26184334]; FZR1 (BioGRID) [PMID 33306668]; G3BP1 (IntAct/BioGRID) [PMID 26184334, 35831314]; G3BP2 (IntAct) [PMID 26184334]; GABARAP (IntAct) [PMID 20562859]; GABARAPL1 (IntAct) [PMID 20562859]; GBP2 (IntAct/BioGRID/HPRD) [PMID 16169070]; GEMIN2 (BioGRID) [PMID 29395067]; GEMIN4 (BioGRID) [PMID 29395067]; GEMIN6 (BioGRID) [PMID 29395067]; GEMIN8 (BioGRID) [PMID 29395067]; H4C1 (BioGRID) [PMID 30804502]; H4C11 (BioGRID) [PMID 30804502]; H4C12 (BioGRID) [PMID 30804502]; H4C13 (BioGRID) [PMID 30804502]; H4C14 (BioGRID) [PMID 30804502]; H4C15 (BioGRID) [PMID 30804502]; H4C16 (BioGRID) [PMID 30804502]; H4C2 (BioGRID) [PMID 30804502]; H4C3 (BioGRID) [PMID 30804502]; H4C4 (BioGRID) [PMID 30804502]; H4C5 (BioGRID) [PMID 30804502]; H4C6 (BioGRID) [PMID 30804502]; H4C8 (BioGRID) [PMID 30804502]; H4C9 (BioGRID) [PMID 30804502].
LSM2 interacts with HEXIM1 (BioGRID) [PMID 29845934]; HNRNPA2B1 (BioGRID) [PMID 35271311]; HNRNPH2 (IntAct) [PMID 26184334]; HNRNPK (BioGRID) [PMID 35831314]; HSP90AA1 (IntAct) [PMID 26184334]; HSPH1 (BioGRID) [PMID 29395067]; IK (BioGRID) [PMID 29395067]; ILF3 (BioGRID) [PMID 22939629]; IVNS1ABP (IntAct) [PMID 26184334]; KDM5C (BioGRID) [PMID 26344197]; KIF5B (BioGRID) [PMID 26344197]; KNL1 (BioGRID) [PMID 29395067]; KRT13 (IntAct/BioGRID) [PMID 25416956]; LARP7 (BioGRID) [PMID 26725010, 29845934]; LGALS7 (IntAct/BioGRID) [PMID 32296183]; LGALS7B (IntAct/BioGRID) [PMID 32296183]; LMNB1 (BioGRID) [PMID 35831314]; LNX1 (IntAct/BioGRID) [PMID 25416956]; LSM1 (BIND/IntAct/DIP/BioGRID/HPRD) [PMID 11920408, 15231747, 19628699, 26344197, 29395067, 32296183 and 1 more]; LSM11 (BioGRID) [PMID 29395067]; LSM12 (IntAct/BioGRID) [PMID 26184334, 32296183]; LSM14A (IntAct/BioGRID) [PMID 26184334, 29510985]; LSM14B (IntAct) [PMID 26184334]; LSM3 (BIND/IntAct/DIP/BioGRID/HPRD) [PMID 11920408, 14667819, 15231747, 16169070, 16189514, 19628699 and 13 more]; LSM4 (IntAct/DIP/BioGRID/HPRD) [PMID 11920408, 19628699, 22939629, 26344197, 27247266, 29395067 and 2 more].
LSM2 interacts with LSM5 (IntAct/DIP/BioGRID/HPRD) [PMID 11920408, 19628699, 22939629, 26344197, 28514442, 33961781 and 1 more]; LSM6 (IntAct/DIP/BioGRID/HPRD) [PMID 11920408, 19628699, 22365833, 22939629, 26344197, 28514442 and 4 more]; LSM7 (BIND/IntAct/DIP/BioGRID/HPRD) [PMID 11920408, 14667819, 15231747, 19628699, 22365833, 22939629 and 5 more]; LSM8 (BIND/IntAct/DIP/BioGRID/HPRD) [PMID 11920408, 14667819, 15231747, 19628699, 22365833, 22939629 and 2 more]; LZTS1 (IntAct/BioGRID) [PMID 32296183]; MAGEA3 (IntAct/BioGRID) [PMID 32296183]; MAGEA6 (IntAct/BioGRID) [PMID 25416956, 32296183]; MCRIP2 (IntAct) [PMID 26184334]; MEOX2 (IntAct/BioGRID) [PMID 25416956]; MEPCE (BioGRID) [PMID 17643375, 29845934]; MKI67 (IntAct/BioGRID) [PMID 26949251]; NAA38 (BioGRID) [PMID 26344197]; NBDY (IntAct) [PMID 27918561]; NME2 (IntAct) [PMID 17353931]; NUFIP2 (IntAct) [PMID 26184334]; NUPR1 (BioGRID) [PMID 32780723]; PABPC1 (IntAct) [PMID 26184334]; PABPC3 (IntAct) [PMID 26184334]; PATL1 (IntAct/BioGRID) [PMID 26184334, 29395067, 32296183]; PCM1 (BioGRID) [PMID 34133714]; PDCD7 (BioGRID) [PMID 29395067]; PKN2 (BioGRID) [PMID 26344197]; PLRG1 (BioGRID) [PMID 29395067]; PNMA1 (IntAct/BioGRID) [PMID 27107012]; PPIH (BioGRID) [PMID 29395067].
LSM2 interacts with PPIL1 (BioGRID) [PMID 29395067]; PPP1R8 (BioGRID) [PMID 29395067]; PQBP1 (BioGRID) [PMID 29395067]; PRCC (IntAct/BioGRID) [PMID 22365833, 29395067]; PRMT5 (BioGRID) [PMID 29395067]; PRPF3 (IntAct/BioGRID) [PMID 28514442, 29395067, 33961781]; PRPF31 (BioGRID) [PMID 29395067]; PRPF4 (IntAct/BioGRID) [PMID 19615732, 29395067, 33961781]; PRPF6 (BioGRID) [PMID 29395067]; PRPF8 (BioGRID) [PMID 28515276, 29395067]; PSPC1 (BioGRID) [PMID 35271311]; PTBP3 (IntAct) [PMID 22575643]; PYROXD1 (BioGRID) [PMID 22939629]; RAB1B (BioGRID) [PMID 22863883]; RALA (BioGRID) [PMID 24056301]; RBM22 (BioGRID) [PMID 29395067]; RBM39 (BioGRID) [PMID 28302793, 35271311]; RBM42 (BioGRID) [PMID 35271311]; RBM5 (BioGRID) [PMID 29395067]; RBM6 (BioGRID) [PMID 35271311]; RBM8A (BioGRID) [PMID 22939629, 26344197]; RECQL4 (BioGRID) [PMID 29229926]; REL (IntAct/BioGRID) [PMID 25416956]; RET (BioGRID) [PMID 34133714]; RIOK1 (BioGRID) [PMID 29395067].
LSM2 interacts with RNH1 (BioGRID) [PMID 22863883]; RNU4ATAC (BioGRID) [PMID 11971955]; RNU6ATAC (BioGRID) [PMID 11971955]; RPL13A (IntAct) [PMID 26184334]; RPL14 (IntAct) [PMID 26184334]; RPL24 (IntAct) [PMID 26184334]; RPL29 (IntAct) [PMID 26184334]; RPL7 (IntAct) [PMID 26184334]; RPLP0 (IntAct) [PMID 26184334]; RPN2 (BioGRID) [PMID 36168628]; RPS3 (IntAct) [PMID 26184334]; RPS4X (IntAct) [PMID 26184334]; RPS8 (IntAct) [PMID 26184334]; RSRC1 (IntAct/BioGRID/HPRD) [PMID 16169070]; SART3 (IntAct/BioGRID) [PMID 19615732, 28514442, 29395067, 33961781]; SF3A1 (BioGRID) [PMID 35271311]; SF3B2 (IntAct/BioGRID) [PMID 22365833]; SFPQ (IntAct) [PMID 26184334]; SMN1 (BioGRID/HPRD) [PMID 10851237, 29395067]; SMN2 (BioGRID/HPRD) [PMID 10851237, 29395067]; SNRNP200 (BioGRID) [PMID 29395067]; SNRNP40 (BioGRID) [PMID 29395067]; SNRNP70 (BioGRID) [PMID 29395067, 29802200]; SNRPA (BioGRID) [PMID 29395067, 35271311]; SNRPA1 (BioGRID) [PMID 26344197, 29395067].
LSM2 interacts with SNRPB (IntAct/BioGRID) [PMID 22365833, 29395067, 32296183, 35271311]; SNRPC (BioGRID) [PMID 29395067, 35271311]; SNRPD1 (BioGRID) [PMID 22939629, 29395067, 35831314]; SNRPD2 (BIND/IntAct/BioGRID/HPRD) [PMID 14667819, 15231747, 22365833, 29395067, 35271311]; SNRPD3 (IntAct/BioGRID) [PMID 26184334, 26344197]; SNRPE (BIND/IntAct/BioGRID/HPRD) [PMID 14667819, 15231747, 28514442, 29395067, 33961781]; SNRPF (IntAct/BioGRID) [PMID 28514442, 29395067, 33961781, 35271311]; SNRPG (BioGRID) [PMID 29395067]; SNRPN (IntAct/BioGRID) [PMID 28514442, 33961781]; SNW1 (BioGRID) [PMID 29395067]; SNX1 (BioGRID) [PMID 26344197]; SOX2 (IntAct/BioGRID) [PMID 23667531]; SRRM2 (IntAct) [PMID 26184334]; SRSF3 (BioGRID) [PMID 34133714]; SSB (BioGRID) [PMID 35831314]; SSRP1 (BioGRID) [PMID 35271311]; TEX11 (IntAct/BioGRID) [PMID 27107012]; TLE5 (IntAct/BioGRID) [PMID 25416956]; TOP1 (BioGRID) [PMID 35271311]; TRIM54 (IntAct/BioGRID) [PMID 25416956]; TRIM56 (BioGRID) [PMID 22939629]; TRIM67 (BioGRID) [PMID 36215168]; TSSC4 (BioGRID) [PMID 29395067]; TXNDC9 (BioGRID) [PMID 35831314]; USP15 (IntAct/BioGRID) [PMID 19615732, 28276505].
LSM2 interacts with USP4 (IntAct/BioGRID) [PMID 19615732]; VCP (BioGRID) [PMID 29540532]; WBP11 (BioGRID) [PMID 29395067]; WDR5 (BioGRID) [PMID 33022573]; YBX1 (IntAct) [PMID 26184334]; YWHAB (BioGRID) [PMID 35831314]; YWHAE (BioGRID) [PMID 35831314]; ZBTB16 (IntAct/BioGRID/HPRD) [PMID 16169070]; ZC3H18 (BioGRID) [PMID 29298432]; ZGPAT (BioGRID) [PMID 28878014]; ZMAT2 (BioGRID) [PMID 26344197]; ZNF408 (BIND/IntAct/BioGRID/HPRD) [PMID 14667819, 15231747]; ZRANB1 (BioGRID) [PMID 35944360]; ZRANB2 (BioGRID) [PMID 35831314].
LSM2 is in a complex with ACIN1 (CORUM) [PMID 12226669]; ACTB (CORUM) [PMID 17620012]; ALYREF (CORUM) [PMID 11991638, 12226669]; AQR (CORUM) [PMID 11991638, 12226669]; BANF1 (CORUM) [PMID 17620012]; BCAS2 (CORUM) [PMID 12226669]; BCCIP (CORUM) [PMID 17620012]; BUD13 (CORUM) [PMID 12226669]; BUD31 (CORUM) [PMID 12226669]; CACTIN (CORUM) [PMID 11991638, 12226669]; CD2BP2 (CORUM) [PMID 12226669]; CDC37 (CORUM) [PMID 17620012]; CDC40 (CORUM) [PMID 11991638, 12226669]; CDC5L (CORUM) [PMID 11991638, 12226669]; CDK12 (CORUM) [PMID 12226669]; CFAP20 (CORUM) [PMID 12226669]; CIRBP (CORUM) [PMID 12226669]; CPSF6 (CORUM) [PMID 12226669]; CRNKL1 (CORUM) [PMID 11991638, 12226669]; CTNNBL1 (CORUM) [PMID 12226669]; CWC15 (CORUM) [PMID 11991638, 12226669]; CWC22 (CORUM) [PMID 11991638, 12226669]; CWC27 (CORUM) [PMID 11991638]; DDX17 (CORUM) [PMID 12226669]; DDX23 (IntAct/CORUM) [PMID 11991638, 12226669, 14681455, 26912367, 30765414, 30975767].
LSM2 is in a complex with DDX39B (CORUM) [PMID 12226669]; DDX3X (CORUM) [PMID 12226669]; DDX41 (CORUM) [PMID 11991638, 12226669]; DDX46 (CORUM) [PMID 12226669]; DDX5 (CORUM) [PMID 11991638, 12226669]; DHX15 (CORUM) [PMID 12226669]; DHX16 (CORUM) [PMID 12226669]; DHX35 (CORUM) [PMID 11991638]; DHX38 (CORUM) [PMID 11991638, 12226669]; DHX8 (CORUM) [PMID 11991638, 12226669]; DHX9 (CORUM) [PMID 12226669]; DNAJC8 (CORUM) [PMID 12226669]; EFTUD2 (IntAct/CORUM) [PMID 11991638, 12226669, 14681455, 26912367, 30765414, 30975767]; EIF4A3 (CORUM) [PMID 11991638, 12226669]; EMD (CORUM) [PMID 17620012]; ESS2 (CORUM) [PMID 11991638, 12226669]; FRG1 (CORUM) [PMID 11991638]; G3BP1 (CORUM) [PMID 17620012]; GPATCH1 (CORUM) [PMID 11991638]; HNRNPA1 (CORUM) [PMID 11991638]; HNRNPA2B1 (CORUM) [PMID 11991638]; HNRNPA3 (CORUM) [PMID 11991638]; HNRNPC (CORUM) [PMID 11991638]; HNRNPF (CORUM) [PMID 11991638]; HNRNPH1 (CORUM) [PMID 11991638].
LSM2 is in a complex with HNRNPK (CORUM) [PMID 11991638, 17620012]; HNRNPM (CORUM) [PMID 11991638]; HNRNPR (CORUM) [PMID 11991638]; HNRNPU (CORUM) [PMID 11991638]; HTATSF1 (CORUM) [PMID 12226669]; IGF2BP3 (CORUM) [PMID 12226669]; IK (CORUM) [PMID 12226669]; ISY1 (CORUM) [PMID 11991638, 12226669]; LMNB1 (CORUM) [PMID 17620012]; LSM1 (CORUM) [PMID 15711010]; LSM3 (IntAct/CORUM) [PMID 10523320, 11991638, 12226669, 14681455, 15711010, 26912367 and 2 more]; LSM4 (IntAct/CORUM) [PMID 10523320, 12226669, 14681455, 15711010, 26912367, 30765414 and 1 more]; LSM5 (IntAct/CORUM) [PMID 10523320, 14681455, 15711010, 26912367, 30765414, 30975767]; LSM6 (IntAct/CORUM) [PMID 10523320, 12226669, 14681455, 15711010, 26912367, 30765414 and 1 more]; LSM7 (IntAct/CORUM) [PMID 10523320, 12226669, 14681455, 15711010, 26912367, 30765414 and 1 more]; LSM8 (IntAct/CORUM) [PMID 10523320, 14681455, 17620012, 26912367, 30765414, 30975767]; LUC7L3 (CORUM) [PMID 12226669]; MAGOH (CORUM) [PMID 11991638, 12226669]; MFAP1 (CORUM) [PMID 12226669]; MOV10 (CORUM) [PMID 12226669]; MTREX (CORUM) [PMID 11991638, 12226669]; NCBP1 (CORUM) [PMID 12226669]; NCBP2 (CORUM) [PMID 12226669]; NUDT21 (CORUM) [PMID 12226669]; PABPC1 (CORUM) [PMID 11991638, 12226669].
LSM2 is in a complex with PAXBP1 (CORUM) [PMID 12226669]; PLRG1 (CORUM) [PMID 11991638, 12226669]; PNN (CORUM) [PMID 11991638]; PPIE (CORUM) [PMID 11991638, 12226669]; PPIH (CORUM) [PMID 12226669]; PPIL1 (CORUM) [PMID 11991638, 12226669]; PPIL2 (CORUM) [PMID 12226669]; PPIL3 (CORUM) [PMID 11991638, 12226669]; PPM1G (CORUM) [PMID 12226669]; PPWD1 (CORUM) [PMID 11991638, 12226669]; PRP4K (CORUM) [PMID 11991638, 12226669]; PRPF18 (CORUM) [PMID 12226669]; PRPF19 (CORUM) [PMID 11991638, 12226669]; PRPF3 (CORUM) [PMID 12226669]; PRPF31 (IntAct/CORUM) [PMID 12226669, 14681455, 26912367, 30765414, 30975767]; PRPF4 (IntAct/CORUM) [PMID 12226669, 14681455, 26912367, 30765414, 30975767]; PRPF40A (CORUM) [PMID 12226669]; PRPF6 (IntAct/CORUM) [PMID 11991638, 12226669, 14681455, 26912367, 30765414, 30975767]; PRPF8 (IntAct/CORUM) [PMID 11991638, 12226669, 14681455, 26912367, 30765414, 30975767]; PUF60 (CORUM) [PMID 12226669]; RALY (CORUM) [PMID 11991638]; RBM15 (CORUM) [PMID 12226669]; RBM17 (CORUM) [PMID 12226669]; RBM22 (CORUM) [PMID 11991638, 12226669]; RBM25 (CORUM) [PMID 12226669].
LSM2 is in a complex with RBM39 (CORUM) [PMID 12226669]; RBM42 (IntAct) [PMID 14681455, 26912367, 30765414, 30975767]; RBM8A (CORUM) [PMID 11991638, 12226669]; RBMX (CORUM) [PMID 11991638]; RNPS1 (CORUM) [PMID 12226669]; SAP130 (CORUM) [PMID 17620012]; SART1 (IntAct/CORUM) [PMID 11991638, 12226669, 14681455, 26912367, 30765414, 30975767]; SF1 (CORUM) [PMID 12226669]; SF3A1 (CORUM) [PMID 11991638, 12226669]; SF3A2 (CORUM) [PMID 11991638, 12226669]; SF3A3 (CORUM) [PMID 11991638, 12226669]; SF3B1 (CORUM) [PMID 11991638, 12226669]; SF3B2 (CORUM) [PMID 11991638, 12226669]; SF3B3 (CORUM) [PMID 11991638, 12226669]; SF3B4 (CORUM) [PMID 12226669]; SF3B6 (CORUM) [PMID 12226669]; SLU7 (CORUM) [PMID 11991638, 12226669]; SMNDC1 (CORUM) [PMID 12226669]; SMU1 (CORUM) [PMID 12226669]; SNRNP200 (IntAct/CORUM) [PMID 11991638, 12226669, 14681455, 26912367, 30765414, 30975767]; SNRNP27 (IntAct/CORUM) [PMID 12226669, 14681455, 26912367, 30765414, 30975767]; SNRNP40 (IntAct/CORUM) [PMID 11991638, 12226669, 14681455, 26912367, 30765414, 30975767]; SNRNP70 (CORUM) [PMID 12226669]; SNRPA (IntAct/CORUM) [PMID 12226669, 14681455, 26912367, 30765414, 30975767]; SNRPA1 (CORUM) [PMID 11991638, 12226669].
LSM2 is in a complex with SNRPB (IntAct/CORUM) [PMID 11991638, 12226669, 14681455, 26912367, 30765414, 30975767]; SNRPB2 (CORUM) [PMID 11991638, 12226669]; SNRPC (CORUM) [PMID 12226669]; SNRPD1 (IntAct/CORUM) [PMID 11991638, 12226669, 14681455, 17620012, 26912367, 30765414 and 1 more]; SNRPD2 (IntAct/CORUM) [PMID 11991638, 12226669, 14681455, 26912367, 30765414, 30975767]; SNRPD3 (IntAct/CORUM) [PMID 11991638, 12226669, 14681455, 26912367, 30765414, 30975767]; SNRPE (IntAct/CORUM) [PMID 11991638, 12226669, 14681455, 26912367, 30765414, 30975767]; SNRPF (IntAct/CORUM) [PMID 11991638, 12226669, 14681455, 26912367, 30765414, 30975767]; SNRPG (IntAct/CORUM) [PMID 11991638, 12226669, 14681455, 26912367, 30765414, 30975767]; SNU13 (IntAct/CORUM) [PMID 12226669, 14681455, 26912367, 30765414, 30975767]; SNW1 (CORUM) [PMID 11991638, 12226669]; SPEN (CORUM) [PMID 12226669]; SRRM1 (CORUM) [PMID 11991638, 12226669]; SRRM2 (CORUM) [PMID 11991638, 12226669]; SRRT (CORUM) [PMID 12226669]; SRSF1 (CORUM) [PMID 11991638, 12226669]; SRSF11 (CORUM) [PMID 12226669]; SRSF2 (CORUM) [PMID 12226669]; SRSF3 (CORUM) [PMID 12226669]; SRSF4 (CORUM) [PMID 12226669]; SRSF5 (CORUM) [PMID 12226669]; SRSF6 (CORUM) [PMID 12226669]; SRSF7 (CORUM) [PMID 12226669]; SRSF9 (CORUM) [PMID 12226669]; SSB (CORUM) [PMID 17620012].
LSM2 is in a complex with SYF2 (CORUM) [PMID 11991638, 12226669]; SYNCRIP (CORUM) [PMID 11991638]; TCERG1 (CORUM) [PMID 12226669]; TFIP11 (CORUM) [PMID 11991638, 12226669]; THOC1 (CORUM) [PMID 12226669]; THOC2 (CORUM) [PMID 12226669]; THOC3 (CORUM) [PMID 12226669]; THOC5 (CORUM) [PMID 12226669]; THOC6 (CORUM) [PMID 12226669]; THOC7 (CORUM) [PMID 12226669]; TRA2B (CORUM) [PMID 12226669]; TRIR (CORUM) [PMID 12226669]; TXNL4A (IntAct/CORUM) [PMID 12226669, 14681455, 26912367, 30765414, 30975767]; U2AF1 (CORUM) [PMID 11991638, 12226669]; U2AF2 (CORUM) [PMID 12226669]; U2SURP (CORUM) [PMID 12226669]; USP39 (IntAct/CORUM) [PMID 12226669, 14681455, 26912367, 30765414, 30975767]; VIRMA (CORUM) [PMID 12226669]; WBP11 (CORUM) [PMID 12226669]; WDR83 (CORUM) [PMID 11991638]; WTAP (CORUM) [PMID 12226669]; XAB2 (CORUM) [PMID 11991638, 12226669]; YWHAB (CORUM) [PMID 17620012]; YWHAE (CORUM) [PMID 17620012]; ZCCHC8 (CORUM) [PMID 11991638].
LSM2 is in a complex with ZNF207 (CORUM) [PMID 12226669]; ZRANB2 (CORUM) [PMID 17620012].